GO term: acid phosphatase complex
Species: Homo sapiens
Database: Gene Ontology annotations
Description: A protein complex which is capable of acid phosphatase activity.
Identifier: GO:1904097
Parent terms: is a phosphatase complex
Aspect: cellular component
Evidence codes: IPI physical interaction

Genes annotated directly (1):
- ACP3 (acid phosphatase 3): part of, IPI PMID:12525165
